# prolactin signaling pathway

Organism: Sus scrofa
Source: Gene Ontology annotations
Aspect: biological process
Evidence codes: IEA electronic annotation

The series of molecular signals initiated by the binding of the peptide hormone prolactin to its receptor on the surface of a target cell, and ending with the regulation of a downstream cellular process, e.g. transcription.

Genes annotated directly: involved in, IEA (4):
RELA, PRLR, PRL, IL23R

Identifier: GO:0038161
Synonyms: PRL signaling pathway; prolactin-mediated signaling pathway
Parent terms: is a hormone-mediated signaling pathway; is a cytokine-mediated signaling pathway
